Organism: Mus musculus
Source: miEAA, GO Annotations indirect mature

microRNAs (16):
mmu-miR-1188-5p, mmu-miR-323-5p, mmu-miR-329-3p, mmu-miR-342-3p, mmu-miR-362-3p, mmu-miR-466d-5p, mmu-miR-466h-5p, mmu-miR-466i-3p, mmu-miR-466i-5p, mmu-miR-466j, mmu-miR-466k, mmu-miR-466l-5p, mmu-miR-466m-5p, mmu-miR-466n-5p, mmu-miR-669m-5p, mmu-miR-698-3p

microRNA set: detection of molecule of fungal origin (GO:0032491)
